GOMF_ALCOHOL_DEHYDROGENASE_NADPPLUS_ACTIVITY
Mus musculus, MSigDB 2026.2.Mm, GO molecular function

alcohol dehydrogenase (NADP+) activity

Exact source: GO:0008106

Members (43):
Adh4, Akr1a1, Akr1b1, Akr1b10, Akr1b7, Akr1b8, Akr1c12, Akr1c13, Akr1c14, Akr1c18, Akr1c19, Akr1c20, Akr1c21, Akr1c6, Akr1cl, Akr1d1, Akr1e1, Akr7a5, Aldh3a1, Cbr1, Cbr1b, Cbr2, Cbr3, Dcxr, Dhrs1,
Dhrs2, Dhrs3, Dhrs4, Dhrs7, Dhrs7l, Dhrsx, H6pd, Hsd11b1, Kcnab1, Kcnab2, Kcnab3, Miox, Rdh10, Rdh11, Rdh12, Rdh13, Rdh14, Rdh8
